Transcription factor: ETV5 (ETS variant transcription factor 5)
Species: Homo sapiens
Database: ChEA3 tissue library, adipose
Content: genes co-expressed with the factor in samples of this tissue

Co-expressed genes (300):
EXT1, ETV1, COL13A1, STX1A, STT3A, KCTD17, TPBG, SYNJ2, TUBB3, UBE2Z, PLXNA1, AHRR, NIBAN2, ABHD17C, AXL, CLIP2, IPO7, FN1, RBBP8, GARS1, ADORA2B, SRPK1, ATP2B1, PRKCA, HS3ST3A1,
PDIA4, MAP4K4, RAI14, PHLDA1, MEX3C, SLC7A1, SIPA1L3, NCS1, GPRIN1, MYO1B, SLC9A7, ADAM10, FLNC, SSX2IP, ACTR3, ARF6, FOXL1, RIN1, CTPS1, MTCL1, CALU, NGEF, ZNF281, ABCC4, MYOF,
KIF3C, SLC20A1, RGS7, IER5, ADAMTSL1, CLCF1, EPRS1, SACK1G, MCFD2, ATP8B2, HSPA13, OSBPL3, FAM180A, IFNE, LRRC8D, TUBA1C, TMEM200A, ITGA5, DNAH5, SIPA1L1, MSANTD3-TMEFF1, FAM120A, VAV2, KIF18A, LRRC73,
KIAA1549L, MTHFD2, CEP170, SHMT2, AFAP1, UGDH, CIT, RNF24, UCK2, PDLIM4, CIP2A, ADAMTS6, WDHD1, UTP25, MSANTD3, APP, FLNA, GRAMD1B, PRNP, MICAL2, FAM167A, HYOU1, BDKRB1, CAPRIN1, MARS1,
PRR7, FBXL14, SLC38A1, IER5L, CAMK2N1, PORCN, MTHFD1L, ELFN1, LIMK1, DCBLD2, OSMR, SEC24D, POGLUT2, FRMD6, LRP12, RPSAP52, ACOT7, HMGA2, ETV4, CKAP4, TARS1, ASNS, FZD1, ZNF367, BICD2,
IFNWP19, DZIP1, TRIB3, EVA1A, PLIN3, ERCC2, NEIL3, IPO5, VCAN, TNFRSF12A, CDCA2, EXO1, TBC1D19, AP3B1, ULBP2, ZFP69B, TUBA1A, PSD3, GPSM1, TSHZ3, NT5E, KCNG1, LMNB2, THSD4, LRRC59,
PFKP, LMO7, ACTG1, RELL2, PTPN9, PTGER1, PTPRH, INSYN2B, ITGA2, SCRN1, KIF23, BRSK1, FOXF1, CAD, SPOCK1, ATP2A2, FJX1, SLC35F2, HNRNPAB, KCTD5, HIF1A, PVR, XPOT, HSPA5, NAB2,
ARSJ, MMP14, GLI2, F2R, BCAT1, CDCA4, ZNF887P, CDH11, JAM3, DIAPH3, TIAM2, WDR1, RASSF8, CCDC136, SLC6A9, SEC14L1P1, LOXL3, RP11-550F7.1, CNOT6LP1, KCNMA1, PYCR1, LTBP2, DDAH1, HPRT1, GNPNAT1,
TSPAN5, SLC7A5, VASN, PTK7, MANF, TMEM158, INHBA, CBFB, MYO1E, CKAP5, SOCS5, CNTNAP1, SLC35E4, CLIC4, SRP54, FOSL1, WRNIP1, DNMT1, CCIN, PAFAH1B3, TNIK, GREM2, KCNK2, MMP16, HJURP,
VARS1, HK1, SEC61A1, KCNQ5, SGTB, ZDHHC5, H2AZ1, HSPH1, RAB34, HNRNPF, SET, TICRR, MEAK7, RAB3B, SPDL1, CBARP, PLAUR, ATP8B1, CACNA1C, ADCY8, LRP4, IKBIP, GAP43, SHB, TUSC3,
TLCD3A, TGIF1, EMC1, MELK, PPP2CA, HOMER1, CBS, SUPT20HL1, ZDHHC13, PLCB3, SNX25, CKS2, CALR, LSM12P1, RP11-298A10.1, TMEM185B, FZD7, FKBP10, BRCA2, PCDHGC5, EMP3, TXNDC5, POC1A, BRCA1, CDC25A,
COL6A3, FBXO5, TUBBP6, PGAM1P7, GANAB, AARS1, GABRA3, HASPIN, RAB23, DSP, GAPDH, ITPR3, PSAT1, SH3RF1, YARS1, NAA15, MAPK6, WNK4, ABTB2, INCENP, VDR, PPIB, CMKLR2, ARPC1B, SDC1
